# Dsel

Organism: Mus musculus
Source: miEAA, miRTarBase mature

microRNAs (2):
- mmu-miR-19b-3p
- mmu-miR-301b-3p
